# DL-TBOA

Organism: Homo sapiens
Source: Probes & Drugs

Targets (4):
- SLC1A2 (solute carrier family 1 member 2): cellular pActivity 5.7
- SLC1A1 (solute carrier family 1 member 1): cellular pActivity 5.06
- SLC1A3 (solute carrier family 1 member 3): cellular pActivity 5.54
- SLC1A6 (solute carrier family 1 member 6): cellular pActivity 5.41
